Organism: Macaca mulatta
Source: Gene Ontology annotations
Aspect: biological process
Evidence codes: IEA electronic annotation

Genes annotated directly (3):
- DDX39A (DExD-box helicase 39A): involved in, IEA
- TPR (translocated promoter region, nuclear basket protein): involved in, IEA
- NUP153 (nucleoporin 153): involved in, IEA

GO term: negative regulation of RNA export from nucleus
Any process that stops, prevents, or reduces the frequency, rate or extent of the directed movement of RNA from the nucleus into the cytoplasm.
Identifier: GO:0046832
Synonyms: down regulation of RNA export from nucleus; down-regulation of RNA export from nucleus; downregulation of RNA export from nucleus; negative regulation of RNA export from cell nucleus; negative regulation of RNA export out of nucleus; negative regulation of RNA transport from nucleus to cytoplasm
Parent terms: is a negative regulation of nucleobase-containing compound transport; is a negative regulation of nucleocytoplasmic transport; is a regulation of RNA export from nucleus
Regulates: negatively regulates RNA export from nucleus
